Organism: Arabidopsis thaliana
Source: Gene Ontology annotations
Aspect: biological process
Evidence codes: IDA direct assay; IGI genetic interaction

Genes annotated directly (11):
- AT1G03150 (Acyl-CoA N-acyltransferases (NAT) superfamily protein): involved in, IGI with UniProtKB:P61599 PMID:31744933
- AT1G24040 (Acyl-CoA N-acyltransferases (NAT) superfamily protein): involved in, IDA PMID:32633465
- AT1G26220 (Acyl-CoA N-acyltransferases (NAT) superfamily protein): involved in, IDA PMID:31698875; IDA PMID:32633465
- AT1G72030 (Acyl-CoA N-acyltransferases (NAT) superfamily protein): involved in, IDA PMID:32633465
- AT2G06025 (Acyl-CoA N-acyltransferases (NAT) superfamily protein): involved in, IDA PMID:32633465
- AT2G39000 (Acyl-CoA N-acyltransferases (NAT) superfamily protein): acts upstream of or within, IDA PMID:25951519 | involved in, IDA PMID:32633465
- AT4G19985 (Acyl-CoA N-acyltransferases (NAT) superfamily protein): involved in, IDA PMID:32633465
- AT4G28030 (Acyl-CoA N-acyltransferases (NAT) superfamily protein): involved in, IDA PMID:32633465
- AT5G16800 (Acyl-CoA N-acyltransferases (NAT) superfamily protein): acts upstream of or within, IDA PMID:32548857
- AT5G58450 (Tetratricopeptide repeat (TPR)-like superfamily protein): involved in, IGI with UniProtKB:P61599 PMID:31744933
- NSI (nuclear shuttle interacting): involved in, IDA PMID:32633465

GO term: N-terminal protein amino acid acetylation
The acetylation of the N-terminal amino acid of proteins.
Identifier: GO:0006474
Parent terms: is a protein acetylation; is a N-terminal protein amino acid modification; is a protein maturation
